GO term: reproductive system development
Species: Canis lupus familiaris
Database: Gene Ontology annotations
Description: The progression of the reproductive system over time from its formation to the mature structure. The reproductive system consists of the organs that function in reproduction.
Identifier: GO:0061458
Parent terms: is a system development
Child terms with annotated genes: reproductive structure development (76)
Aspect: biological process
Evidence codes: IEA electronic annotation

Genes annotated directly (1):
- DNAAF11 (dynein axonemal assembly factor 11): involved in, IEA

Further genes annotated to more specific terms (75):
A0A8I3QCN3, KITLG, CHD7, COL9A3, CEBPB, WNT2B, LSM14B, TFAP2C, SOX9, WT1, NKX3-1, CRIP1, LOC607729, SIX4, A0A8I3NGL4, FGF9, AR, TIFAB, TGFB2, GATA4, GATA1, FSHR, A0A8I3N5M8, A0A8I3S364, NPPC,
ADAM29, QSOX2, INHBA, LOC119877581, AMH, CCDC182, RARA, LOC119872887, LOC119876498, BIK, ADAM21, UTF1, LHCGR, EIF2B5, SALL1, ZNF830, ACE, SRD5A2, STRA6, ING2, ADAM18, NEUROG1, ADAM1A, FSHB, REN,
KIT, LOC486076, RAB13, LHX1, LOC119869018, LOC475575, PSAP, ADAM20, ADAM2, CYP19A1, ZFP42, EIF2B2, NPR2, GATA6, SLIT3, NUP107, SRD5A1, NIPBL, GJA1, A0A8I3S664, GATA3, LOC482849, U2AF1L4, WNT5A, LHB
